PD171667
Homo sapiens, Probes & Drugs

Targets (5):
- RAB9A (RAB9A, member RAS oncogene family): biochemical pActivity 6.5
- NPC1 (NPC intracellular cholesterol transporter 1): biochemical pActivity 6.0
- MEN1 (menin 1): biochemical pActivity 4.65
- ATM (ATM serine/threonine kinase): biochemical pActivity 5.35
- KMT2A (lysine methyltransferase 2A): biochemical pActivity 4.65
